GO term: eNoSc complex
Species: Arabidopsis thaliana
Database: Gene Ontology annotations
Description: A chromatin silencing complex that recruits histone-modifying enzymes and upregulates silencing of rDNA in response to glucose starvation.
Identifier: GO:0061773
Synonyms: energy dependent nucleolar silencing complex
Parent terms: is a chromatin silencing complex; part of nucleolus
Aspect: cellular component
Evidence codes: IBA biological aspect of ancestor

Genes annotated directly (1):
- AT5G40530 (S-adenosyl-L-methionine-dependent methyltransferases superfamily protein): part of, IBA
